BCL6 (BCL6 transcription repressor)
Homo sapiens, ChEA3, GTEx co-expression library

Content: the 300 genes whose expression follows the factor's most closely across GTEx samples

Co-expressed genes (299):
MAPK14, ACSL1, HSPBAP1, ALPK1, IRAK3, SSH2, USP15, ZBTB34, RGS18, UBR5-DT, FPR2, CSGALNACT2, TLR8, AP5B1, LINC02035, TAS2R40, PPP1R3D, RIPOR2, ZNF438, CFLAR-AS1, SLA, IL18RAP, ZNF230, GCA, STAT5B,
FCGR2A, PGS1, NAIP, MKNK1-AS1, IL17RA, FGR, PHC2, CSF2RB, RNF149, LILRA6, AQP9, SLC22A4, TLR2, CR1, AGO4, IL18R1, CSF3R, SIRPB2, NRBF2, MSL3, KCNE1, ADGRE2, DEDD, NAMPT, DYSF,
ZNF143, EVI2B, TLR1, PLXNC1, FYB1, FAM157A, PROK2, RSBN1, MEFV, GPR141, PTPRC, ITGAM, PYGL, APOBEC3A, TLR4, LIPN, GABRR2, NCF2, P2RY13, AOC2, TNFRSF10C, IL6R, LINC00243, ZNF586, CSF2RA,
PSTPIP2, TLR5, C5AR2, CYB5R4, CXCR2, CARD8-AS1, LINC01907, STX11, SRGN, ARL11, NLRC4, CLEC4D, VNN2, KCNH7, LILRB3, KLHL8, KIAA0825, IGSF6, ST20, RC3H1, HCG27, RASGRP4, PHF21A, DNTTIP1, BMX,
MAP3K3, RNF24, HK3, IPMK, FBXO38, LINC02289, LINC01271, SIGLEC9, NLRP12, VIM-AS1, HRH2, TLR6, FNIP1, PIK3CG, ALOX5, MCEMP1, SLC31A2, MCTP2, CSNK1A1L, CEBPB, DDX59, SIRPB1, MTMR3, SDCBP, BST1,
TRIM25, PELATON, FRAT2, ITGAX, TMEM140, SELL, LUCAT1, BACH1, SAMSN1, HCK, SLCO4C1, NFAM1, TMEM71, TNFSF13B, DCP2, SLC11A1, CLEC4A, RP2, IL10RB, LRRC70, LILRA5, IRF2, ADGRG3, LINC01270, NHSL2,
CD300LF, VCPIP1, CREBRF, FPR1, FBXL5, SLC12A9, POU5F1P3, PLBD1, AOAH-IT1, UBXN2B, NCF4, H3-3A, SLC6A6, UBAP1, CLEC6A, RARA-AS1, UBE2D1, BIN2, CLEC4E, DOK3, CXCR1, C1orf162, AGTRAP, CREB5, LRRC25,
LCP1, CCR2, ST8SIA4, ARSG, C16orf54, VSIR, ZDHHC18, NME8, BIN3, IFITM2, CYP1B1-AS1, TAF12, JAK3, CDC42SE1, SIGLEC14, C19orf38, FFAR2, SIGLEC5, TBXAS1, RGS19, TCP11L2, LINC00593, IFNGR2, STK17B, RGL4,
TPK1, C3orf62, MPPE1, OSCAR, FCAR, SLC9A8, LITAF, XPO6, APBB1IP, SH2B2, CHST15, FCGR3B, PEAK3, ZNF746, MNDA, PIRAT1, IFNGR1, SNORD89, KCNE3, LILRA2, S100Z, KCNJ2, RARA, CEACAM4, FAM13A-AS1,
VCPKMT, FAM151B, CNEP1R1, MIR646HG, ABHD5, MAP2K6, QTGAL, BAZ1A, CCR1, UBR2, CD53, FCER1G, LINC02213, C3AR1, COP1, ALOX5AP, ADAM8, PCNX1, TREML2, H1-6, STX3, VNN1, NFE2, MYD88, FLOT2,
MXD3, LINC02288, SELPLG, KDM7A, DHRS13, DYTN, LYN, GAPT, CYTH4, HAPSTR1, RELT, FGD3, KAT6A, NRF1, PXN, NADK, DENND3, LILRB2, SMAP2, LINC00937, PTAFR, UBALD2, CD55, SBNO2, FRAT1,
MTF1, RNF111, SLC16A6, DDX60L, MAK, GLT1D1, HYCC2, REM2, GPR65, SLC15A4, ZNF354A, FUT7, ALPL, ARHGAP25, MYO1F, GMFG, GMIP, FCGR1BP, CKLF, H2BC4, TLR9, CLEC7A, CYREN, ZNF319
